Growth hormone-releasing hormone receptor (GHRHR)
Therapeutic Target Database, successful target

Gene: GHRHR
Synonyms: GRFR; GRF receptor; GHRHR; GHRH receptor
Class: GPCR secretin
Function: Receptor for GRF,coupled to G proteins which activate adenylyl cyclase. Stimulates somatotroph cell growth, growth hormone gene transcription and growth hormone secretion.

Drugs by highest clinical status
Approved: Sermorelin (binder); Tesamorelin (binder)
Discontinued in Phase 2: Examorelin (modulator); AKL-0707 (agonist)
Discontinued in Phase 1: L-692429 (modulator)
Terminated: NNC-26-0762 (agonist)
Investigative: Mutated growth hormone (agonist)
